Organism: Homo sapiens
Source: Rat Genome Database disease ontology annotations
Evidence codes: EXP inferred from experiment; IAGP association of genotype and phenotype

Genes annotated directly (1):
- WNT10A (Wnt family member 10A): EXP from CTD; IAGP from ClinVar; IAGP from OMIM; 13 more

Disease: Odontoonychodermal Dysplasia
Identifier: DOID:9008686
Synonyms: ECTD16; ectodermal dysplasia 16, hypo- or hyperhidrotic/hair/tooth/nail type; ODONTO-ONYCHO-DERMAL DYSPLASIA; OODD
Parent terms: is a ectodermal dysplasia; is a Odontodysplasia
